Tug1
Mus musculus, miEAA, miRTarBase mature

microRNAs (2):
mmu-let-7b-5p, mmu-miR-26a-5p
